# negative regulation of tumor necrosis factor production

Organism: Xenopus laevis
Source: Gene Ontology annotations
Aspect: biological process
Evidence codes: ISS sequence or structural similarity

Any process that stops, prevents, or reduces the frequency, rate, or extent of tumor necrosis factor production.

Genes annotated directly (2):
- fxr1.L (FMR1 autosomal homolog 1 L homeolog): acts upstream of or within, ISS
- fxr1.S (FMR1 autosomal homolog 1 S homeolog): acts upstream of or within, ISS

Identifier: GO:0032720
Synonyms: down regulation of tumor necrosis factor production; down-regulation of tumor necrosis factor production; downregulation of tumor necrosis factor production; negative regulation TNF production; negative regulation TNF-alpha production; negative regulation tumor necrosis factor-alpha production
Parent terms: is a regulation of tumor necrosis factor production; is a negative regulation of tumor necrosis factor superfamily cytokine production
Regulates: negatively regulates tumor necrosis factor production
